Organism: Mus musculus
Source: Enrichr library Allen Brain Atlas
Set type: genes expressed above or below the brain average in a brain structure
Resource: http://www.brain-map.org/

Up-regulated or higher (301):
Fkbp7, Pcdhb3, Dydc1, Mrap2, Lrp5, Prmt6, Zkscan17, Fam107a, Blnk, Laptm5, Map7d3, B4galt4, Cst8, Scrg1, Fbxo36, Exph5, C2ORF49, Cited1, Slc25a18, Cldnd2, Angptl3, Fpgs, Drd5, Kcnk5, Tfap4,
Cdt1, Ccdc63, Atp2a3, Pfdn4, Itih5, Spr, Atp9a, Ttk, Or51i1, Lypd5, Zfp212, Npnt, Rhbdl2, Pwwp3b, C18ORF25, Hoxa3, Gja5, Zmat1, Septin14, Ghrl, Nsun3, Magea10, Foxp3, Gjb5, Serpinb13,
Socs4, Astl, Slc9a3, Il25, Or51b6, Lrrc1, Zmym1, Il18r1, Gdpd2, Wdr11, Jmjd6, Gls, Slc24a1, Slc22a4, Xaf1, Calcb, Isl2, Nup210l, Prr23a1, Nfe2l3, Cyth4, Krt79, Cep295nl, Pex12, Gpank1,
Neurod1, S100a3, Ldlrad3, Ptpmt1, Krt5, ZNF627, Rab9b, Tnfrsf13c, Or2ag1, Armcx3, Thoc1, Nog, Gpaa1, Dusp12, Zfp74, Pthlh, UGT1A4, Rhbdd3, Rsad1, Dennd1b, Orai3, Arl9, Nr6a1, Mta3, Wdr54,
Hdac7, Srpra, Ripk4, Apool, Cdc25a, S100a1, C21ORF2, Ccdc18, Tmprss11a, Apoh, Slc26a3, C5ORF46, C11ORF74, Klhl1, Paqr5, Ubd, Nipal1, Vtn, Wdr38, Adnp, Pcp2, Tpbg, Oprm1, Cd207, ZNF454,
Ttll5, Hc, Baz2b, Ankrd23, Fkbp10, Vwf, Nhlrc3, Adora3, Upk2, Mrgpre, Ugt2a1, C3ORF58, Rps20, Rab38, Pcsk1, Tmem52, Tmx1, Nfatc3, Ptpn21, Lyzl1, Krt39, Tspo2, Psme1, Zmiz1, Myh7,
Hbegf, Ubxn2a, Rsbn1, Vegfa, Icam2, ZNF773, Pof1b, Ranbp6, Mipol1, Mki67, Glp2r, Kbtbd12, Pxk, Rilp, Htra4, Pbx3, Enam, Mms22l, Pcyt2, Zbtb12, Icmt, Irak3, Taf9b, Zbtb44, Adamts2,
KRTAP13-2, Oas2, Bpifb2, Terf2ip, Nae1, CCT8L2, Cd209b, Cd300a, Ly6g5c, Cbln3, Erh, Magee2, Mex3c, Svep1, Pth, Srgap1, Hey2, Ca7, Fabp2, ZNF384, Spdef, Isyna1, Pcdhgb5, Wnt7a, Slc43a1,
Phtf1, Spats1, Mcoln3, Hmgxb4, Samd4, Fli1, Gpr68, Ptov1, Tbc1d15, Syt3, Tkfc, Ncam1, E2f3, Ift88, Sla2, Nhlrc2, Poc1b, Pcolce2, Pla2g1b, Rhobtb1, Fancc, Gsc, Slc10a2, Plpp4, Kmo,
Abhd16b, Best1, Pkp3, Itgb1bp1, Mab21l1, Treml1, Kirrel1, Myf6, Zfp639, Top2b, Tnfrsf13b, Phldb1, Bmpr1a, Marveld3, Nectin4, Ednra, Parp12, Rwdd2a, C6ORF136, Ankrd16, Cbln1, Prps2, Adam30, Il10ra, Sat1,
Tjp2, Ephb1, Ggh, Higd1a, Ctnnal1, Tigd5, Gpx5, C5ORF28, Ankar, Vat1, C5ORF22, Neurl3, Tmx4, Ccdc77, Pcdhgc4, Ccr2, Nsun4, Cfl1, C1ORF111, Taf3, Rars2, Trpc3, Zp2, Pnck, Hus1,
Paqr6, Mgat4c, Pear1, Tgfbrap1, Zc3h12c, Glyat, Cyp20a1, Tsc1, Mfng, Zcchc4, Gjd3, Pgm3, Slc12a1, Rbm8a, Unc45b, Gcm1, C6ORF120, Trim14, Rbm14, Phf12, Irx3, Fam120a, Begain, Bcl7b, Gng13,
Zc4h2

Down-regulated or lower (300):
Aarsd1, Abcb4, Actl6a, Adh7, Aldh1b1, Alkbh3, Ap1g1, Apcs, Apex2, Arl5b, Armcx5, Asf1a, Asnsd1, Bach2, Bbox1, Bcat2, Bend3, Birc3, C10ORF62, C14ORF39, C15ORF43, C1ORF234, C21ORF59, C9ORF131, Capg,
Casp8ap2, Cby3, Ccdc180, Ccdc182, Ccnb2, Ccnj, Cct6b, Cd300lg, Cd5l, Cdc25b, Cdca7, Ceacam19, Cep57, Cep70, Cfap251, Chodl, Chsy1, Clcc1, Clcnkb, Cldn23, Cldn8, Clec4g, Clrn3, Cmklr2, Colec10,
COMMD3-BMI1, Coq8b, Cpne8, Cpt1a, Crbn, Csnk1e, Ctbp1, Ctla4, Ctss, Cxcl2, Cxcl5, Cyb561d2, Cysltr1, Cyth2, Dapl1, Dcp1b, Dedd2, DEFB116, Dennd10, Dmrta1, Dpy19l2, Dpyd, Dsp, Dtl, Dytn,
Eef1b2, Efcab7, Eif2s1, Emp3, Enpp3, Ercc8, Etfdh, Exosc2, F13a1, Fam53a, Fam81b, Fancb, Fars2, Fcf1, Fermt2, Flrt1, Foxg1, Fscn1, Gabra2, Gemin5, Gfra3, Glt6d1, Gnrhr, Golgb1, Gp6,
Gpat3, Gpc3, Gpr179, Gpr4, Gpx2, Grhl2, Grk4, Gstm1, Gucy1b1, Gucy2c, Hebp2, Herc6, Hnf4g, Hoxb13, Hs2st1, Hsd17b14, Hsf2, Il12rb1, Il4, Il7r, Iqcg, Islr2, Itga1, Jam2, Kcnh6,
Kcnk7, KIAA1751, Kif18a, Krt28, Krt81, Krtcap2, Lcn6, Leo1, Limk1, Liph, Lmod3, LOC101929327, Lrrc52, Lsm1, Lsm10, Lsm5, Lss, Ltf, Lypd4, Lypd6, Lyplal1, Mael, Mapk1ip1l, Marco, Matn3,
Mcm2, Mcm8, Mdp1, Meig1, Miox, Mkrn1, Mlana, Mmp7, Mos, Morn1, Mrpl50, Mrps23, Mtch1, Mtmr10, Musk, Myo3b, Mzf1, Nck2, Ndufa7, Nek5, Nek8, Nexn, Nkain2, Nt5dc1, Nudt6,
Odam, Or1n2, Or2t6, OR2T8, Or4m1, Or56a3, Or6f1, OR7C1, Or8d4, Osgin2, Parp9, Pcdh9, Pck2, Peli1, Peli2, Pigf, Pheta2, Phox2a, Pigv, Pik3c2a, Pik3cg, Pik3r4, Pilrb1, Pja2, Pla1a,
Pla2g4a, Plek, Plk3, Pold2, Pou5f1, Ppef2, Ppih, Ppp1r9a, Prelid2, Prph2, Prrx1, Psme3ip1, Ptgs2, Qprt, Rab11fip3, Rala, Ramp1, Raver1, Rbm45, Rd3, Rfc4, Rfx3, Rgs9bp, Riok1, Ripk3,
Rnf135, Rnf186, Rnf2, Rpap3, Rpl27a, Rpl30, Rpp21, Rras2, RSPH3, Sall3, Scarf2, Scn7a, Sectm1b, Setbp1, Setdb2, Shmt1, Slc16a3, Slc22a23, Gda, Slc25a32, Slc25a47, Slc26a2, Slc2a9, Slc37a2, Slc4a1,
Lat2, SLCO1B3, SLCO6A1, Socs6, Spaca1, Spata7, Spcs2, Spef1, Sulf1, Sult1c2, Tagln2, Tapbpl, Tfap2d, Tgm6, Thsd4, Tmem121, Tmem161b, Tmem38b, Tmem54, Tmem62, Tnfsf15, Toe1, Tpd52l1, Tram2, Trarg1,
Trim27, Trim38, Ttc38, Ttll10, Txn2, Uba1, Ugt3a1, Ung, Utp18, Vps13c, Vps54, Wbp2nl, Wdr74, Wdr86, Wfdc5, Xkr5, Xkr9, Zc3h10, Zdhhc4, Zfp341, Zfp518a, Zfp628, ZNF395, ZNF790, Zw10

Gene list: Koelliker-Fuse nucleus
